microRNA set: regulation of mRNA 3'-end processing (GO:0031440)
Species: Homo sapiens
Database: miEAA, GO Annotations indirect mature

microRNAs (189):
hsa-let-7a-5p, hsa-let-7b-5p, hsa-miR-1-3p, hsa-miR-100-3p, hsa-miR-103a-2-5p, hsa-miR-1229-3p, hsa-miR-124-3p, hsa-miR-1271-5p, hsa-miR-1273h-5p, hsa-miR-1277-5p, hsa-miR-128-3p, hsa-miR-1281, hsa-miR-1297, hsa-miR-1304-3p, hsa-miR-130b-3p, hsa-miR-1321, hsa-miR-149-3p, hsa-miR-153-5p, hsa-miR-155-5p, hsa-miR-16-5p, hsa-miR-181a-5p, hsa-miR-181b-5p, hsa-miR-181c-5p, hsa-miR-181d-5p, hsa-miR-182-5p,
hsa-miR-1825, hsa-miR-1827, hsa-miR-183-5p, hsa-miR-191-5p, hsa-miR-1910-3p, hsa-miR-193b-3p, hsa-miR-193b-5p, hsa-miR-199a-5p, hsa-miR-199b-5p, hsa-miR-208a-5p, hsa-miR-208b-5p, hsa-miR-216a-3p, hsa-miR-2277-3p, hsa-miR-24-3p, hsa-miR-26a-5p, hsa-miR-26b-5p, hsa-miR-27a-3p, hsa-miR-27b-3p, hsa-miR-3065-5p, hsa-miR-3074-5p, hsa-miR-30a-3p, hsa-miR-30a-5p, hsa-miR-30b-3p, hsa-miR-30b-5p, hsa-miR-30c-5p,
hsa-miR-30d-3p, hsa-miR-30d-5p, hsa-miR-30e-3p, hsa-miR-30e-5p, hsa-miR-3140-3p, hsa-miR-3148, hsa-miR-3157-5p, hsa-miR-3182, hsa-miR-3185, hsa-miR-320a-3p, hsa-miR-335-3p, hsa-miR-340-3p, hsa-miR-3612, hsa-miR-3613-3p, hsa-miR-3614-3p, hsa-miR-3660, hsa-miR-3663-5p, hsa-miR-3667-3p, hsa-miR-3681-3p, hsa-miR-3686, hsa-miR-3689a-3p, hsa-miR-3689b-3p, hsa-miR-3689c, hsa-miR-371b-3p, hsa-miR-375-3p,
hsa-miR-376a-5p, hsa-miR-377-5p, hsa-miR-382-5p, hsa-miR-383-3p, hsa-miR-3910, hsa-miR-3925-3p, hsa-miR-3944-5p, hsa-miR-3977, hsa-miR-423-5p, hsa-miR-4270, hsa-miR-4282, hsa-miR-4284, hsa-miR-4290, hsa-miR-4297, hsa-miR-4327, hsa-miR-4441, hsa-miR-4465, hsa-miR-4485-5p, hsa-miR-4504, hsa-miR-4526, hsa-miR-455-3p, hsa-miR-4662a-5p, hsa-miR-4667-3p, hsa-miR-4685-5p, hsa-miR-4691-3p,
hsa-miR-4695-3p, hsa-miR-4695-5p, hsa-miR-4709-3p, hsa-miR-4720-3p, hsa-miR-4728-5p, hsa-miR-4739, hsa-miR-4753-3p, hsa-miR-4756-5p, hsa-miR-4760-5p, hsa-miR-4768-5p, hsa-miR-4772-3p, hsa-miR-495-5p, hsa-miR-498-5p, hsa-miR-5000-5p, hsa-miR-506-3p, hsa-miR-515-5p, hsa-miR-5190, hsa-miR-519d-5p, hsa-miR-519e-5p, hsa-miR-548a-3p, hsa-miR-548an, hsa-miR-548ar-3p, hsa-miR-548at-5p, hsa-miR-548av-3p, hsa-miR-548az-3p,
hsa-miR-548e-3p, hsa-miR-548f-3p, hsa-miR-548g-3p, hsa-miR-550b-3p, hsa-miR-5581-5p, hsa-miR-5582-3p, hsa-miR-5692b, hsa-miR-5692c, hsa-miR-5694, hsa-miR-5695, hsa-miR-581, hsa-miR-6083, hsa-miR-6086, hsa-miR-624-3p, hsa-miR-6499-3p, hsa-miR-650, hsa-miR-6507-5p, hsa-miR-6511a-5p, hsa-miR-6516-5p, hsa-miR-656-3p, hsa-miR-658, hsa-miR-660-3p, hsa-miR-665, hsa-miR-6732-5p, hsa-miR-6734-3p,
hsa-miR-6736-3p, hsa-miR-6754-5p, hsa-miR-6778-3p, hsa-miR-6779-5p, hsa-miR-6780a-5p, hsa-miR-6785-5p, hsa-miR-6787-3p, hsa-miR-6799-5p, hsa-miR-6807-5p, hsa-miR-6809-3p, hsa-miR-6827-3p, hsa-miR-6832-3p, hsa-miR-6833-3p, hsa-miR-6837-5p, hsa-miR-6840-3p, hsa-miR-6843-3p, hsa-miR-6848-3p, hsa-miR-6868-3p, hsa-miR-6871-5p, hsa-miR-6883-5p, hsa-miR-6890-3p, hsa-miR-6895-3p, hsa-miR-7-1-3p, hsa-miR-7-2-3p, hsa-miR-7106-5p,
hsa-miR-7113-5p, hsa-miR-7846-3p, hsa-miR-7852-3p, hsa-miR-7977, hsa-miR-8061, hsa-miR-8070, hsa-miR-8080, hsa-miR-8485, hsa-miR-874-3p, hsa-miR-877-5p, hsa-miR-92a-3p, hsa-miR-93-5p, hsa-miR-96-5p, hsa-miR-98-5p
